(2R,4R)-APDC
Homo sapiens, Probes & Drugs

Targets (4):
- GRM3 (glutamate metabotropic receptor 3): agonist; biochemical pActivity 5.3
- GRM2 (glutamate metabotropic receptor 2): agonist; biochemical pActivity 5.0
- GRM1 (glutamate metabotropic receptor 1): biochemical pActivity 4.0
- FFP: biochemical pActivity 4.65
